Disease: isolated microphthalmia 7
Species: Xenopus laevis
Database: Alliance of Genome Resources disease annotations
Description: An isolated microphthalmia characterized by unilateral microphthalmia that has material basis in caused by mutation in the GDF3 gene on chromosome 12p13.
Identifier: DOID:0060838
Synonyms: MCOP7
Parent terms: is a autosomal dominant disease; is a isolated microphthalmia
Evidence codes: IEA electronic annotation

Associated genes (1):
- gdf3.S (growth differentiation factor 3 S homeolog): implicated via orthology, IEA based on GDF3 (Hsa)
